Phenotype: small molecule transport: decreased rate (phosphate(3-))
Species: Saccharomyces cerevisiae S288C
Database: Saccharomyces Genome Database phenotype annotations
Parent terms: is a small molecule transport: decreased rate

Genes whose perturbation gives this phenotype (4):
- VTC1 (Vtc1p): null, classical genetics, cultured in phosphate free media followed by incubation in 0, rate of uptake similar to wild type from 0-5 minutes then negligible after 5 minutes PMID:11102525
- VTC4 (Vtc4p): null, classical genetics, cultured in phosphate free media followed by incubation in 0, rate of uptake similar to wild type from 0-5 minutes then negligible after 5 minutes PMID:11102525
- PHO84 (phosphate transporter PHO84): null, classical genetics, cultured in phosphate free media followed by incubation in 0, very low rate of phosphate uptake PMID:11102525
- VTC3 (vacuolar transporter chaperone): null, classical genetics, cultured in phosphate free media followed by incubation in 0, rate of uptake similar to wild type from 0-8 minutes then reduced after 8 minutes PMID:11102525
